Transcription factor: ZNF677 (zinc finger protein 677)
Species: Homo sapiens
Database: ChEA3 tissue library, urinary
Content: genes co-expressed with the factor in samples of this tissue

Co-expressed genes (300):
ZNF660, ZNF844, ZNF329, BMPR1A, ZNF793, DRAXIN, FAM221A, TMEM170A, ATCAY, USP8, PAAF1, GOSR1, ZBTB8B, SCAI, AP4S1, FRRS1L, MPLKIP, ZBTB8A, FAM227A, DNAL1, GPALPP1, ZNF674, TMEM68, ZNF549, CNKSR3,
ZNF431, ZNF568, CRX, ZNF397, P2RX5-TAX1BP3, DNAAF1, LYRM4, C5AR2, RBM22P2, OPRD1, GTF2IRD2, ZNF843, MORN3, MYOZ3, TSPYL3, TMEM266, SAG, RP11-111M22.2, MPIG6B, BEND2, ZNF556, ZNF829, PCDHA9, CTD-2521M24.4, SLC13A5,
NSRP1, OR7D2, ZNF26, CRIPTO3, SVOP, ZNF835, PTGES3L, CHST6, MPV17L, TCF23, GPR82, CTRC, RP11-270M14.1, LRRD1, ZNF70, ZNF268, TLCD2, ZNF891, NLRP12, ZNF606, TTYH1, HINFP, BCAS4, MRPS17P1, ADGRD2,
RPS6KA5, SLC19A4P, NKAP, CEACAM8, HAMP, ZBTB25, TSPAN31, CSF2RA, C17orf75, ZNF382, ZNF766, TLCD3B, DDX25, ZNF557, KIR3DX1, KIN, CCDC27, WDR31, IZUMO2, ZNHIT3, MTO1, CERS5, CA14, CA6, TERB1,
CIBAR1P2, TCEANC2, ZNF347, FCAR, SPN, XPNPEP3, AL354828.1, ZNF738, DNAJC5B, ZNF506, TSSC2, RP11-286N22.8, RPAIN, ZNF273, ZNF713, IL12RB1, RP11-586D19.1, TMEM239, RASGRP3, SSTR2, TMEM192, EIF4E, TRMT10B, NEK5, EFCAB11,
RFTN2, C2orf81, CFAP107, USHBP1, AGBL2, TRAPPC2, MED28, ATP1B4, NANOG, ZNF383, ZNF570, TSLIG3C, DRC8, GFI1B, NANOGP1, AGO3, SPP2, RP11-570L14.1, RP11-307A17.2, AC111200.2, RP11-1016B18.1, CD300LG, MS4A10, DZANK1, ZNF445,
LRIG2, ZNF8, LRTOMT, OR51E2, CA5A, CFAP97D1, ZKSCAN3, C3orf62, C1orf167, METTL21A, ZNF605, THAP6, ZBTB3, DAND5, GFOD2, LCTL, PRR27, SLC5A5, ASB18, FAM177A1, GTF2IP11, MOGAT3, ZNF99, CHST12, OTUD6A,
GMEB1, BRDT, RSPH3, GABPB2, A1BG, TAF8, GRM6, TRPC5, TFDP2, AC016712.1, ORC4, RP11-77H9.1, ZNF483, TMEM67, PCBD2, MAPKAPK5, ZNF665, SLC26A8, DPH6, ZNF716, FCRL2, HOATZ, CDHR4, ABI2, ZNF726,
DHODH, HEMK1, RP3-499B10.3, IARS2P1, SLC27A5, RAD51D, MTND2P12, PLEKHD1, TAS2R4, SV2C, FBXO48, RPLP0P2, PMCHL1, CEP43, RP11-809N15.3, MTPAP, AMD1P4, RPS6P20, AP006285.1, AP006285.2, RP11-266L9.1, KCNA7, ZNF554, PRAM1, AC105339.1,
RP13-130D24.1, NPFFR1, PRSS40A, NME6, RP11-44F14.1, STKLD1, MYCBPAP, CTB-134H23.3, MTND4P30, COX18, TRIM73, RNF115, SCAND2P, CTCFL, SPMIP5, SPATA31C1, TBC1D27P, WFDC8, LRRC57, C12orf76, ZNF490, RP11-339B9.1, MED17, ZSCAN2, ZNF470,
DNAAF6, FLJ42102, ZFP14, NAP1L6P, ZNF90P3, SLC24A4, GPR12, UBXN2A, ZNF765, TCEANC, PCDHGA6, SLC35E3, ST3GAL2, HNRNPA1P54, PSPN, ZNF492, SLC4A8, ZNF169, RSPH10B2, LY9, CEP41, KLHL33, UQCRHL, IFT22, CYP2B7P,
CTD-3006G17.2, PRR23C, PCSK7, ZNF620, EIF3EP2, LRRC36, CIMIP5, ZNF788P, RILPL1, RPP14, HDIP1, DNAJC24, BNIP3P28, RP5-859M6.1, CYP1A2, RP4-701O16.5, ZNF774, TRIM72, IHO1, SLC36A3, CCDC73, MITD1, ART3, HMGB1P8, CTD-3105H18.14
